Compound: NSC640566
Species: Homo sapiens
Database: DSigDB
Evidence: ChEMBL activity

Targets (2):
- NQO2 (N-ribosyldihydronicotinamide:quinone dehydrogenase 2)
- NQO1 (NAD(P)H quinone dehydrogenase 1)
